Transcription factor: HOXC9 (homeobox C9)
Species: Homo sapiens
Database: ChEA3 tissue library, prostate
Content: genes co-expressed with the factor in samples of this tissue

Co-expressed genes (300):
ALKBH4, MIEN1, GFER, MRPS11, LIPT2, SNRNP48, FDX2, TIMM13, ZNF771, NTMT1, CTU1, UQCC3, FIBP, ZNF428, RPF2, METRN, MRGBP, ANAPC7, CTC-260F20.3, DBIL5P, MGMT, FRG1FP, DNASE2, ALKBH7, TIMM22,
TIMM8B, COPS6, DNAJC30, TM7SF2, OAZ1, CCDC59, NDUFS6, HMGB1P1, NSUN5, SUPT4H1, DGCR6, SURF2, MPV17L2, TMEM223, C1orf35, THAP7, DEGS2, RPS26, CCDC34, ECE2, CISD3, GINS2, BRICD5, P2RY11, FOXP3,
RP11-542C16.2, YWHAEP1, ST13P2, TIMM50, TRMT2A, JMJD8, BCDIN3D, SLC39A4, CTC-484M2.1, ENOX2, STK16, RPL12P27, PIGX, RP11-734E19.1, CTD-2192J16.22, SRPK2P1, RP11-315D16.2, GP1BB, DHRS7B, NR2C2AP, SMDT1, MMAB, CABP7, RPL23AP57, EXOSC9,
MESD, FOXH1, POLR3K, TTC36, LIN7B, RP11-10G12.2, ANKRD16, RP11-130L8.3, TRAPPC5, HMGB1P5, EMILIN3, RPL36, SIX3, RP11-983G14.3, IMP4, ANKRD19P, RPL5P9, PECR, SPDYE7P, RPS8P10, OR7E14P, RP11-290O12.1, GCC1, RP11-345J4.5, TYW2,
GCDH, TBCAP3, RMND5B, GS1-309P15.4, FUZ, NKPD1, SIL1, ZNRD2, FAHD1, NABP2, RPL13AP6, KRTAP5-4, SUN3, ZNF414, PIGM, HAUS5, COA8, PTGDR2, PGP, THOC2, GAGE1, FRG1CP, RP11-480O10.2, DND1, RP11-434D2.9,
MGC2752, RPL13, ESS2, RNASEK-C17orf49, KBTBD6, DGAT1, RP4-785G19.2, LL0XNC01-131B10.2, MTND4P30, TENT4B, NR1I3, SRP72, DALRD3, FRG1EP, RP11-90O23.1, NPM1P4, MEA1, SFXN4, EPN3, STAG3L4, RPL23AP38, HMGN1P38, B3GNT4, RPL21P122, GGTA2P,
RPL13AP3, ZNF689, RSPH9, RP11-48B14.1, CTC-479C5.12, DPP6, RPL12P12, RP11-36C20.1, TEKT3, SH2D7, PPCDC, DMAC1, DNAJC17, SLC37A4, RP11-692M12.5, U47924.6, PHKG1, BRD7P2, RPL13A, RP1-296G17.3, SHC1P2, FAM133DP, IRF2BPL, MMP24, SLC49A3,
PYCR3, CCDC107, TREX2, RP11-23E10.4, GBP1P1, ZC2HC1C, DNAJB12, GPATCH1, ZNF257, SLC25A48, CTD-2090I13.3, BNIP3P1, HDDC2, AD000671.6, SLC13A1, RAB13, CCDC74BP1, SLC25A17, GABBR2, AC111200.2, PPP1R27, PTRH1, USP27X, YBX1P1, COIL,
MXD3, RP11-561B11.2, CCL15, AIPL1, RPSAP75, DRG1, SLC60A2P1, ANKRD20A17P, TRPM2, ST13P15, POLR2L, RPL35A, RP5-928E24.4, GEMIN7, ZFPM1, AC009950.1, CENPK, FAM78A, MED16, AL354828.1, C17orf67, SLC46A1, RPL5P24, RBMX2, CCDC137,
NENF, RITA1, EME1, SLA2, PPM1N, RP11-356M20.2, RP11-744K17.8, OR8B6P, PURA, RAD9A, RPL12P42, RP11-93O17.2, CSTL1, HMGN1P37, POLD4, RP11-113I24.1, CRK, PSMD7, RPL5P12, ORMDL2, NDUFA6, FIMP1, RP11-354K4.1, FAM221B, CTC-454I21.3,
RP11-259G18.1, RPP38, AC091492.2, HSD17B1, KLLN, CRLF2, LSG1, SMC3, PSMD10P2, PPP1R14D, MNS1, POC1A, PSMC5, HS3ST1, RPGRIP1, FAM110A, CCDC174, RP11-820K3.2, RP11-234N17.1, CCDC25, RP11-64B16.2, QTGAL, ARHGAP19-SLIT1, RPL12P13, SHCBP1L,
HMGN2P3, RP11-701I24.1, PRPF6, RP11-1081M5.3, ABCF1, HADHA, AC008686.1, FGFBP3, ARHGEF39, QRSL1, AC007192.4, PHKG2, CIMIP2A, ZNF526, CWF19L2, RP11-24B13.2, NLE1, TDG, PRMT7, CMB9-22P13.1, ST13P3, PAICSP1, SNRNP35, KHK, TRMT61A
